Structure: spinal component of peripheral nervous system
Species: Mus musculus
Database: Alliance of Genome Resources curated wild-type expression
Identifier: EMAPA:16666
Parent terms: part of peripheral nervous system
Child terms with annotated genes: spinal ganglion (3783); spinal nerve plexus (262); spinal nerve (123)
Aspect: anatomical structure
Further genes annotated only to more specific terms: 3911

Genes expressed here (25):
- Adm (adrenomedullin): (TS21, immunohistochemistry) PMID:9724050
- Atp6v1b1 (ATPase, H+ transporting, lysosomal V1 subunit B1): (TS23, RNA in situ) PMID:21267068
- Ccl2 (C-C motif chemokine ligand 2): (TS23, RNA in situ) PMID:21267068
- Chat (choline O-acetyltransferase): (TS23, RNA in situ) PMID:26858598
- Cntn2 (contactin 2): (TS24, immunohistochemistry) PMID:8089271
- Ctnna2 (catenin alpha 2): (TS18, immunohistochemistry) PMID:8174789
- Egr2 (early growth response 2): (TS21, immunohistochemistry) PMID:26858598; (TS23, RNA in situ) PMID:26858598; 1 more
- Gbx2 (gastrulation brain homeobox 2): (TS17, RNA in situ) PMID:9247335
- Isl1 (ISL1 transcription factor, LIM/homeodomain): (TS21, immunohistochemistry) PMID:26858598
- Isl2 (insulin related protein 2 (islet 2)): (TS21, immunohistochemistry) PMID:26858598
- Nefm (neurofilament, medium polypeptide): (TS15, immunohistochemistry) PMID:9256345
- Npr3 (natriuretic peptide receptor 3): (TS25, RNA in situ) PMID:19243017
- Nrp1 (neuropilin 1): (TS19, immunohistochemistry) PMID:8748368
- Ntn5 (netrin 5): (TS23, RNA in situ) PMID:26858598; (TS25, RNA in situ) PMID:26858598; 3 more
- Palm (paralemmin): (TS23, RNA in situ) PMID:21267068
- Paqr4 (progestin and adipoQ receptor family member IV): (TS23, RNA in situ) PMID:21267068
- Plp1 (proteolipid protein (myelin) 1): (TS17, RNA in situ) PMID:32353175; (TS15, RNA in situ) PMID:32353175
- Plxnd1 (plexin D1): (TS24, RNA in situ) PMID:12412018
- Prg4 (proteoglycan 4 (megakaryocyte stimulating factor, articular superficial zone protein)): (TS23, RNA in situ) PMID:21267068
- Rabac1 (Rab acceptor 1 (prenylated)): (TS23, RNA in situ) PMID:21267068
- Scg3 (secretogranin III): (TS23, RNA in situ) PMID:21267068
- Sox10 (SRY (sex determining region Y)-box 10): (TS15, RNA in situ) PMID:15162501
- Tgfb1 (transforming growth factor, beta 1): (TS21, immunohistochemistry) PMID:9724050
- Trp53inp2 (transformation related protein 53 inducible nuclear protein 2): (TS15, RNA in situ) PMID:17238154
- Tubb3 (tubulin, beta 3 class III): (TS16, immunohistochemistry) PMID:12217323
